# T66-Lung Male 8W

Organism: Rattus norvegicus
Source: Enrichr library MoTrPAC 2023
Set type: genes responding to endurance training in rat tissues
Resource: https://motrpac-data.org/

Up-regulated or higher (13):
- AABR07062170.1
- AABR07065812.1
- Alb (albumin)
- C6 (complement C6)
- Cpne1 (copine 1)
- Erbb3 (erb-b2 receptor tyrosine kinase 3)
- Gpr68 (G protein-coupled receptor 68)
- Krt80 (keratin 80)
- Myh14 (myosin heavy chain 14)
- Sema3b (semaphorin 3B)
- Slc45a4 (solute carrier family 45, member 4)
- Trpm4 (transient receptor potential cation channel, subfamily M, member 4)
- Wnt4 (Wnt family member 4)

Down-regulated or lower (20):
AABR07034273.1, Brms1l, C5, Chd3, Col3a1, Ctsc, Egfl6, Fads1, Fam131a, Gsap, Itga6, Kcne2, Laptm5, Pigg, Sccpdh, Serpinh1, Slc5a1, Tgfb2, Wif1, Zfp84
